ZNF367 (zinc finger protein 367)
Homo sapiens, ChEA3 tissue library, retina

Content: genes co-expressed with the factor in samples of this tissue

Co-expressed genes (300):
SMC4, SMC2, TMPO, HAUS6, MCM4, TOPBP1, CCDC18, RAD18, G3BP1, ATAD2, PLK4, DSCC1, CCNE2, SYNCRIP, CDC25A, MCMBP, UBA6, ZWINT, NEMP1, TAF5, MASTL, GAS2L3, CDK1, GPD2, SGO1,
DTL, DCLRE1B, SET, RAD51AP1, RFC3, NCAPG, PDS5A, AGPS, MKI67, ECT2, BEND3, GMNN, NUP205, KIF24, POLQ, NOM1, MRE11, RFC4, FBXO5, RFC5, EDRF1, SUV39H2, CENPO, MBOAT1, PRKDC,
BAZ1B, NCAPD3, CIP2A, KIF15, UNG, FANCC, CKAP2, CCDC77, MYBL1, NEURL1B, TMA16, NSD2, NUSAP1, HSPA14, SKA3, POLD3, SASS6, HEATR1, RP11-488L18.4, CEP83, MCM6, CENPK, DR1, NSMAF, CCDC15,
TFAM, KIF14, CENPE, WEE1, MIS18BP1, VSIG10, KNTC1, HELLS, DDIAS, FBXO43, POLE3, XPO1, LBR, PRPF40A, ASPM, KIF11, NEIL3, FANCI, CDCA7, ARHGAP19, NUP153, FAR1, SMC5, USP13, NCBP1,
EXO1, MSH6, RAD54L, BRCA2, UHRF1, EXOSC3, CHD1, OSBPL8, CHML, DEK, UBE2T, PRIM2, KNL1, KCNG3, EED, CSNK1G3, LRR1, KIF20B, SGO2, TYMS, LMNB1, SERTAD4, CSTF3, SLF1, AP1AR,
ABCB10, NEMP2, PANX1, CDC6, MOB1A, NUP43, DNA2, TPR, CNOT9, ZBTB2, CKAP2L, HNRNPR, CENPA, APAF1, TRIM59, C5orf34, RP11-564D11.3, CPAP, FANCG, GBX2, MRPL19, CDCA2, RASSF1, ADAMTS6, RRM2,
H2AZ1, MXD3, WDR76, INTS7, SNX16, MCM3, GPSM2, TRAIP, TICRR, TTK, SFR1, CHUK, RIF1, DBF4, GNRH1, GGH, CBX5, HCG27, CENPU, RPAP3, KIFC1, FIGNL1, POLA2, CENPQ, E2F8,
TAF5L, SACS, CENPF, DENR, EZH2, EMC3-AS1, RUMY1, POLR2D, CEP78, PDCD11, TMEM181, ANAPC1, KMT5A, MCM10, C4orf46, TTF2, TMEM131L, TEAD1, TTC13, MAK16, OIP5, FEN1, MOB1B, DDX12P, DNAJC13,
FANCB, CDC25C, WDR36, MFN1, LRRCC1, PARPBP, PCGF6, MTBP, BMS1, ZFC3H1, MAPK14, POP1, FANCE, VKORC1L1, CDK2, BAZ1A, SKIC3, SAAL1, DCLRE1C, CFAP157, CEP57L1, TOP2A, RP11-381E24.1, RUMY4, XRCC5,
PPP2R2A, VTI1A, PVRIG, OTUD6B, MTFR2, CHEK1, ZAR1, KCTD3, GSTCD, PDS5B, PAQR3, BARD1, NAA15, PRPS1P2, POLE, NUP107, DPY19L2P1, SNRNP48, NEDD1, ENAH, TEX30, CHRNA10, BRIP1, TTPA, GINS4,
WDHD1, RP11-598P20.3, KIF23, BRCC3P1, MAGOHB, PRIM1, CCDC142, SAPCD2, RUMY3, KDM2B, EXOSC8, NUDCD1, DNAJC9, ITGB3BP, FOXN2, KCNH1, HASPIN, TAF1A, CCAR1, HNRNPAB, CCNA2, HNRNPU, SLC25A15, NCAPH, GLUD1P3,
NDC1, CAPRIN1, ARL6IP6, PHB1P9, IL7, MND1, OXSR1, DHFR, ARMC1, CAB39P1, PANK3, ROCK2, EXOSC9, E2F1, BUB1B, DHX15, BORA, CDC7, ETV5, CEP170, UTP20, IPO11, NUP58, NUP98, GMCL1
